Organism: Homo sapiens
Source: ChEA3 tissue library, pancreas
Content: genes co-expressed with the factor in samples of this tissue

Co-expressed genes (300):
C15orf62, SLC29A2, SAMD10, DDX11, TEDC1, UNC93B1, EPHA2, DTX2, XRCC3, TBL3, ARHGAP27, NECAB3, SSH3, CCHCR1, NOC4L, ACTMAP, MUS81, PLPP2, RARG, CDC42EP2, TONSL, SLC2A4RG, DVL1, IQGAP3, TUT1,
SIPA1, CORO1B, ABHD16B, NDOR1, HPCAL1, MEAK7, ZNF335, NPRL3, INF2, RPS6KA4, EVPL, RBCK1, MTG2, ADAM15, PRICKLE3, TNRC18, ATF6B, ATG2A, C1orf159, DPP9, TRMT2A, PCNX3, ITGA3, BCL9L, ARFRP1,
RTEL1, FOXL1, GRIN2D, HSF1, NLRX1, LIMK1, PLCD3, RCCD1, TRMT61A, PLCB3, RNF31, LRFN4, DHX34, UCKL1, MTA1, SLC26A1, RIN1, NCOR2, RP11-927P21.4, FBF1, FBXL19, ADAMTSL5, CLCN2, LAMA5, PABPC1L,
WDR24, RCE1, IL15RA, ADGRE5, MAP3K11, INPPL1, LRRC14, MOV10, MYO18A, TRAF2, TRIM11, BOP1, SCAMP4, XYLT2, SLC75A1, TRIOBP, ZNF707, DENND3, UNKL, CCNO, SLC16A5, SOX13, CLCN7, ARHGAP39, SMPD4,
MED15, MEN1, C11orf68, NAGPA, FAAP100, POLL, DDX51, CEP131, BCAN, SIRT7, RHBDF2, EHMT2, BRF1, GRK2, POLD1, ALDH16A1, BRAT1, TKFC, NUMA1, DBF4B, ABCD1, ALDH3B1, SAMD1, RP4-583P15.15, SIM2,
LRRC56, SMG9, CAPN15, IGHMBP2, PLEK2, MACROD1, KLHL17, ZBTB45P1, PARP3, SCRIB, LRRC45, SBF1, RP11-22B23.1, TTC31, PLXNB2, PCED1A, PLEC, MYO19, RHBDF1, IQSEC2, KCNN4, NDUFV1, TMCO6, FBXL18, SART1,
HGS, CLCF1, CLN6, PYCR3, LTBP3, GTPBP3, TNK2, JRK, TRABD, INTS1, NR1H3, TTLL12, RFX1, ATXN2L, TOR4A, TMEM44, TMEM143, OGFR, FAM111A, SPNS1, FLYWCH1, POLM, NELFA, ANKMY1, EML3,
LIME1, SLC25A10, NFATC2IP, PEX10, ENTREP3, SPTBN2, UNC13D, NAA80, AHNAK2, HFE, MYEOV, RP11-274B21.4, SLC19A1, TCOF1, LBHD1, RNF207, TPCN1, DNASE1L2, SLC52A3, RHOF, FBXL6, ATAD3A, NUP62, SLC4A2, THOC6,
MIIP, PRR22, SEPTIN9, FHOD1, DHX58, PEAR1, CAPN10, PEX14, HDAC7, MST1R, ANAPC2, ARHGEF2, FOXRED1, PROB1, ZC3H18, E4F1, MLKL, SPRN, EHBP1L1, TMUB2, WDR90, DYNC2I2, RTEL1-TNFRSF6B, TBC1D10B, NCLN,
PML, CPNE7, ORAI1, USP21, RP11-434D2.10, RBMS2, ZGPAT, ZNF282, ALG12, MUTYH, HRH1, CHERP, MGAT4B, PAX8, PAQR4, PROSER3, NAPRT, LRP5, GALE, CPTP, GPR39, SLC1A5, LMF2, ATP13A1, SH3BP2,
INTS11, ZDHHC8, QTGAL, ACSF2, GMEB2, GJB4, PIEZO1, CCDC142, POLE, CEP250, KIF18B, ARAP1, LPCAT4, TCIRG1, DGLUCY, MNMIP1, PRR12, SAPCD2, RPUSD1, PYCR2, PIF1, TAFAZZIN, SF3A2, PLD2, TSC2,
POLRMTP1, PXN, H3-4, PDPK2P, SPATA20, DNASE1L1, TACC3, CYBA, CEP170B, TAS1R3, SLC68A1, REXO1, PPAN-P2RY11, MIER2, RP11-392E22.5, SIX5, DTX2P1, PNPLA2, TRIM47, BCAR1, KYAT1, TAF6, NCAPH2, CARD10, HELZ2

Transcription factor: ZNF341 (zinc finger protein 341)
